resistance to chemicals: decreased (acadesine)
Saccharomyces cerevisiae S288C, Saccharomyces Genome Database phenotype annotations

Parent terms: is a resistance to chemicals: decreased

Genes whose perturbation gives this phenotype (6):
- THI80 (thiamine diphosphokinase): reduction of function, classical genetics, phenotype was assayed in a quadruple ade16 ade17 ade8 his1 mutant to prevent detoxification of acade PMID:24778186
- NRT1 (nicotinamide riboside transporter): overexpression, classical genetics, phenotype was assayed in a quadruple ade16 ade17 ade8 his1 mutant to prevent detoxification of acade PMID:24778186
- PDC2 (Pdc2p): reduction of function, classical genetics, phenotype was assayed in a quadruple ade16 ade17 ade8 his1 mutant to prevent detoxification of acade PMID:24778186
- THI72 (thiamine transporter): overexpression, classical genetics, phenotype was assayed in a quadruple ade16 ade17 ade8 his1 mutant to prevent detoxification of acade PMID:24778186
- THI7 (thiamine transporter THI7): overexpression, classical genetics, phenotype was assayed in a quadruple ade16 ade17 ade8 his1 mutant to prevent detoxification of acade PMID:24778186
- THI3 (branched-chain-2-oxoacid decarboxylase THI3): reduction of function, classical genetics, phenotype was assayed in a quadruple ade16 ade17 ade8 his1 mutant to prevent detoxification of acade PMID:24778186
